erythroderma
Homo sapiens, Harmonizome dataset HPO Gene-Disease Associations

An inflammatory exfoliative dermatosis involving nearly all of the surface of the skin. Erythroderma develops suddenly. A patchy erythema may generalize and spread to affect most of the skin. Scaling may appear in 2-6 days and be accompanied by hot, red, dry skin, malaise, and fever. (Human Phenotype Ontology, HP_0001019)

Link: http://compbio.charite.de/hpoweb/showterm?id=HP:0001019
Set type: phenotype
Association: gene-phenotype associations by mapping disease genes to disease phenotypes
Measurement: association by data aggregation

Genes (17):
ADAM17, CYP4F22, DCLRE1C, DSG1, EBP, ERCC2, ERCC3, GJB2, GTF2H5, KRT1, KRT10, MBTPS2, NIPAL4, RAG1, RAG2, SPINK5, TGM1
